# Retinal detachment with retinal defect

Organism: Homo sapiens
Source: Enrichr library PheWeb 2019
Set type: genes mapped to variants associated with a trait
Resource: http://pheweb.sph.umich.edu/

Genes (25):
BRINP2 BUD13 C4orf33 CCDC112 CDC42EP3 DLEU1 DLEU7 FYB2 GDF6 HS3ST4 HSD17B3 KCNK13 MAGI2 MB21D2 MRNIP NAGK NCAM2 PRKAA2 PROKR2 QSOX1 RP11-127H5.1 RUNX1 TFAP2C ZCWPW2 ZNF775
